Organism: Mus musculus
Source: Alliance of Genome Resources curated wild-type expression
Aspect: anatomical structure

Genes expressed here (9):
- Acta2 (actin alpha 2, smooth muscle, aorta): (TS19, immunohistochemistry) PMID:10615402; (TS19, immunohistochemistry) PMID:16204380; 3 more
- Foxc1 (forkhead box C1): (TS17, knock-in reporter) PMID:10479458
- Foxc2 (forkhead box C2): (TS17, RNA in situ) PMID:9409679; (TS19, RNA in situ) PMID:9409679
- Mrtfb (myocardin related transcription factor B): (TS19, knock-in reporter) PMID:15951419
- Plxna2 (plexin A2): (TS19, RNA in situ) PMID:15951419
- Tagln (transgelin): (TS17, knock-in reporter) PMID:12413905
- Tek (TEK receptor tyrosine kinase): (TS20, RNA in situ) PMID:1630810
- Tfap2b (transcription factor AP-2 beta): (TS19, RNA in situ) PMID:21829553
- Tll1 (tolloid-like): (TS19, RNA in situ) PMID:10331975

Structure: 6th arch artery
Identifier: EMAPA:17005
Parent terms: part of branchial arch artery
